Organism: Homo sapiens
Source: miEAA, miRTarBase mature

microRNAs (26):
hsa-miR-4735-5p, hsa-miR-1324, hsa-miR-29b-3p, hsa-miR-922, hsa-miR-8055, hsa-miR-6832-5p, hsa-miR-1304-5p, hsa-miR-3149, hsa-miR-145-5p, hsa-miR-425-5p, hsa-miR-590-3p, hsa-miR-1305, hsa-miR-627-3p, hsa-miR-625-3p, hsa-miR-6834-5p, hsa-miR-3166, hsa-miR-6769a-3p, hsa-miR-6734-5p, hsa-miR-6872-3p, hsa-miR-1226-5p, hsa-miR-302a-5p, hsa-miR-6804-5p, hsa-miR-1178-5p, hsa-miR-5587-5p, hsa-miR-4775,
hsa-miR-411-5p

microRNA set: MAP2K6
